Disease: dilated cardiomyopathy 1MM
Species: Mus musculus
Database: Alliance of Genome Resources disease annotations
Description: A dilated cardiomyopathy that has material basis in heterozygous mutation in the MYBPC3 gene on chromosome 11p11.
Identifier: DOID:0081158
Synonyms: CMD1MM; Left Ventricular Noncompaction 10; LVNC10
Parent terms: is a autosomal dominant disease; is a Dilated Cardiomyopathy with Left Ventricular Noncompaction
Evidence codes: IEA electronic annotation

Associated genes (1):
- Mybpc3 (myosin binding protein C, cardiac): implicated via orthology, IEA based on MYBPC3 (Hsa)
